Compound: GSK1173862A
Species: Homo sapiens
Database: DSigDB
Evidence: kinase inhibitor profiling, GSK panel

Targets (12):
- TSSK2 (testis specific serine kinase 2): 13.96% of control activity at 1uM
- INSRR (insulin receptor related receptor): 6.35% of control activity at 0.1uM; 2.96% of control activity at 1uM
- IGF1R (insulin like growth factor 1 receptor): 6.99% of control activity at 0.1uM; 5.2% of control activity at 1uM
- ALK (ALK receptor tyrosine kinase): 1.8% of control activity at 0.1uM; 13.74% of control activity at 1uM
- PTK2B (protein tyrosine kinase 2 beta): 3.96% of control activity at 0.1uM; 2.31% of control activity at 1uM
- MAPK9 (mitogen-activated protein kinase 9): 8.71% of control activity at 1uM
- LTK (leukocyte receptor tyrosine kinase): 5.0% of control activity at 0.1uM; 4.49% of control activity at 1uM
- CLK2 (CDC like kinase 2): 6.21% of control activity at 1uM
- LRRK2 (leucine rich repeat kinase 2): 13.12% of control activity at 0.1uM; 11.74% of control activity at 1uM
- TSSK1B (testis specific serine kinase 1B): 7.41% of control activity at 1uM
- INSR (insulin receptor): 1.07% of control activity at 0.1uM; 3.8% of control activity at 1uM
- EGFR (epidermal growth factor receptor): 14.44% of control activity at 1uM
